inborn organic aciduria
Homo sapiens, GenCC gene-disease validity submissions

Identifier: MONDO:0000688

Genes (1):
- HIBADH (3-hydroxyisobutyrate dehydrogenase): limited (autosomal recessive, Ambry Genetics)
